# GRANULATIMIDE

Organism: Homo sapiens
Source: Probes & Drugs

Targets (4):
- CCND1 (cyclin D1): biochemical pActivity 6.13
- CDK4 (cyclin dependent kinase 4): biochemical pActivity 6.13
- CHEK1 (checkpoint kinase 1): biochemical pActivity 7.1; cellular pActivity 7.09
- SRC (SRC proto-oncogene, non-receptor tyrosine kinase): biochemical pActivity 6.46
